transition between fast and slow fiber
Mus musculus, Gene Ontology annotations

The process of conversion of fast-contracting muscle fibers to a slower character. This may involve slowing of contractile rate, slow myosin gene induction, increase in oxidative metabolic properties, altered electrophysiology and altered innervation. This process also regulates skeletal muscle adapatation.

Identifier: GO:0014883
Synonyms: transition between fast and slow fibre; transition fast-slow fiber; transition fast-slow fibre
Parent terms: is a regulation of skeletal muscle adaptation
Aspect: biological process
Evidence codes: IDA direct assay; IMP mutant phenotype

Genes annotated directly (10):
- Myh7 (myosin, heavy polypeptide 7, cardiac muscle, beta): acts upstream of or within, IDA PMID:18978355
- Nfatc1 (nuclear factor of activated T cells, cytoplasmic, calcineurin dependent 1): acts upstream of or within, IMP PMID:18408153
- Tnnt1 (troponin T1, skeletal, slow): acts upstream of or within, IDA PMID:18978355
- Actn3 (actinin alpha 3): involved in, IMP PMID:17828264
- Ppp3ca (protein phosphatase 3, catalytic subunit, alpha isoform): acts upstream of or within, IDA (occurs in cell of skeletal muscle; occurs in hindlimb musculature) PMID:21427212
- Tnnc1 (troponin C, cardiac/slow skeletal): acts upstream of or within, IDA PMID:18978355
- Tead1 (TEA domain family member 1): acts upstream of or within, IDA PMID:18978355
- Gtf2ird2 (GTF2I repeat domain containing 2): acts upstream of or within, IDA PMID:22899722
- Atp2a2 (ATPase, Ca++ transporting, cardiac muscle, slow twitch 2): acts upstream of or within, IDA PMID:18978355
- Tnni1 (troponin I, skeletal, slow 1): acts upstream of or within, IDA PMID:18978355
